ABaraapp
Caenorhabditis elegans, WormBase anatomy annotations

embryonic cell

Identifier: WBbt:0006153
Parent terms: is a embryonic cell

Genes expressed here (7):
- egl-18 (Putative transcription factor egl-18): WBPaper00004833
- elt-6 (Transcription factor elt-6): WBPaper00004833
- hcp-3 (Histone H3-like centromeric protein hcp-3): uncertain, WBPaper00005281
- hlh-2 (Helix-loop-helix protein hlh-2): WBPaper00002826
- pes-1 (Forkhead box protein pes-1): WBPaper00040986; WBPaper00001926
- pha-4 (Defective pharyngeal development protein 4): WBPaper00040986; WBPaper00003134
- ref-1 (Regulator of fusion ref-1): WBPaper00027000

Genes expressed here: WBPaper00040986 (31):
aptf-4, attf-2, B0310.2, ceh-27, cnd-1, die-1, dpl-1, egl-27, eor-1, F16B12.6, fkh-4, gadr-1, glp-1, hmg-1.2, hsp-3, lin-13, lsy-27, mep-1, mml-1, moe-3, nhr-2, sdc-2, sdz-38, sea-1, skr-8,
sma-9, swsn-7, T22C8.3, tbx-37, tbx-38, ZK185.1
